Organism: Saccharomyces cerevisiae S288C
Source: Saccharomyces Genome Database phenotype annotations

Genes whose perturbation gives this phenotype (1):
- DNA2 (bifunctional ATP-dependent DNA helicase/ssDNA endodeoxyribonuclease DNA2): conditional, classical genetics, permissive temperature (30°C) | alpha factor block release, after release from a G1 phase block the majority of cells arrest with a 2C DNA content in the presen PMID:32638513

Phenotype: cell cycle progression: arrested (methyl methanesulfonate)
Parent terms: is a cell cycle progression: arrested
